# Pontocerebellar hypoplasia

Organism: Homo sapiens
Source: Human Protein Atlas

Genes (4):
- TSEN54 (tRNA splicing endonuclease subunit 54)
- RARS2 (arginyl-tRNA synthetase 2, mitochondrial)
- TSEN2 (tRNA splicing endonuclease subunit 2)
- TSEN34 (tRNA splicing endonuclease subunit 34)
